phenylalanine-tRNA ligase activity
Sus scrofa, Gene Ontology annotations

Catalysis of the reaction: ATP + L-phenylalanine + tRNA(Phe) = AMP + diphosphate + L-phenylalanyl-tRNA(Phe).

Identifier: GO:0004826
Synonyms: phenylalanyl-tRNA synthetase activity
Parent terms: is a aminoacyl-tRNA ligase activity
Aspect: molecular function
Evidence codes: IBA biological aspect of ancestor; IEA electronic annotation

Genes annotated directly (5):
- FARS2 (phenylalanyl-tRNA synthetase 2, mitochondrial): enables, IEA; IBA
- LOC110261142 (phenylalanine--tRNA ligase beta subunit-like): contributes to, IBA | enables, IEA
- FARSB (phenylalanyl-tRNA synthetase subunit beta): enables, IEA
- LRRC47 (leucine rich repeat containing 47): enables, IEA
- FARSA (phenylalanyl-tRNA synthetase subunit alpha): enables, IEA; IBA
